regulation of long-term synaptic potentiation (GO:1900271)
Mus musculus, miEAA, GO Annotations indirect mature

microRNAs (35):
mmu-miR-329-3p, mmu-miR-362-3p, mmu-miR-466f-3p, mmu-miR-709, mmu-miR-17-5p, mmu-let-7b-5p, mmu-miR-541-5p, mmu-miR-223-3p, mmu-miR-466q, mmu-miR-467f, mmu-miR-495-3p, mmu-miR-136-5p, mmu-miR-669f-3p, mmu-miR-205-5p, mmu-miR-466o-3p, mmu-miR-132-3p, mmu-miR-24-3p, mmu-miR-137-3p, mmu-miR-155-5p, mmu-miR-325-3p, mmu-miR-466m-3p, mmu-miR-9-5p, mmu-miR-30e-5p, mmu-miR-103-3p, mmu-miR-669c-3p,
mmu-miR-1192, mmu-miR-149-5p, mmu-miR-34b-5p, mmu-miR-15a-5p, mmu-miR-128-3p, mmu-miR-425-5p, mmu-miR-190a-5p, mmu-miR-758-3p, mmu-miR-344-3p, mmu-miR-301b-3p
